GO term: netrin receptor activity
Species: Drosophila melanogaster
Database: Gene Ontology annotations
Description: Combining with a netrin signal and transmitting the signal from one side of the membrane to the other to initiate a change in cell activity.
Identifier: GO:0005042
Parent terms: is a transmembrane signaling receptor activity
Child terms with annotated genes: netrin receptor activity involved in chemorepulsion (1)
Aspect: molecular function
Evidence codes: IBA biological aspect of ancestor; IEA electronic annotation; TAS traceable author statement

Genes annotated directly (2):
- fra (frazzled): enables, TAS PMID:10399919
- unc-5 (unc-5): enables, IEA; IBA
